Organism: Rattus norvegicus
Source: Gene Ontology annotations
Aspect: biological process
Evidence codes: IMP mutant phenotype; ISO sequence orthology

Genes annotated directly (3):
- Csf1r (colony stimulating factor 1 receptor): involved in, IMP PMID:18434589; IMP PMID:18987110; IMP PMID:21519331; IMP PMID:23408165
- Mpl (MPL proto-oncogene, thrombopoietin receptor): involved in, IMP PMID:10606160
- Sh2b3 (SH2B adaptor protein 3): involved in, ISO

GO term: monocyte homeostasis
The process of regulating the proliferation and elimination of monocytes such that the total number of monocytes within a whole or part of an organism is stable over time in the absence of an outside stimulus.
Identifier: GO:0035702
Parent terms: is a leukocyte homeostasis; is a myeloid cell homeostasis
